Set: BMPR2
Species: Homo sapiens
Database: Harmonizome dataset Kinase Library Tyrosine Kinome Atlas
Description: bone morphogenetic protein receptor, type II (serine/threonine kinase). This gene encodes a member of the bone morphogenetic protein (BMP) receptor family of transmembrane serine/threonine kinases. The ligands of this receptor are BMPs, which are members of the TGF-beta superfamily. BMPs are involved in endochondral bone formation and embryogenesis. These proteins transduce their signals through the formation of heteromeric complexes of two different types of serine (threonine) kinase receptors: type I receptors of about 50-55 kD and type II receptors of about 70-80 kD. Type II receptors bind ligands in the absence of type I receptors, but they require their respective type I receptors for signaling, whereas type I receptors require their respective type II receptors for ligand binding. Mutations in this gene have been associated with primary pulmonary hypertension, both familial and fenfluramine-associated, and with pulmonary venoocclusive disease. [provided by RefSeq, Jul 2008] (NCBI Entrez Gene Database, 659)
Set type: kinase
Association: substrate-kinase associations from high-thorughput and low-thoroughput phosphoproteomics data
Measurement: protein expression by mass spectrometry

Genes (100):
- RNF2 (ring finger protein 2)
- CEP43 (centrosomal protein 43)
- LRBA (LPS responsive beige-like anchor protein)
- CAPN1 (calpain 1)
- NDUFB7 (NADH:ubiquinone oxidoreductase subunit B7)
- DPF2 (double PHD fingers 2)
- PDCD5 (programmed cell death 5)
- NDUFS6 (NADH:ubiquinone oxidoreductase subunit S6)
- THEMIS2 (thymocyte selection associated family member 2)
- ARID4B (AT-rich interaction domain 4B)
- DYNC1LI2 (dynein cytoplasmic 1 light intermediate chain 2)
- PELP1 (proline, glutamate and leucine rich protein 1)
- ZNF326 (zinc finger protein 326)
- SH2D1B (SH2 domain containing 1B)
- OSTF1 (osteoclast stimulating factor 1)
- RNASEH2A (ribonuclease H2 subunit A)
- SPRY4 (sprouty RTK signaling antagonist 4)
- GPATCH11 (G-patch domain containing 11)
- STEAP1 (STEAP family member 1)
- MYO3A (myosin IIIA)
- HYAL2 (hyaluronidase 2)
- DHX15 (DEAH-box helicase 15)
- ABCC2 (ATP binding cassette subfamily C member 2)
- GNAI2 (G protein subunit alpha i2)
- CNOT2 (CCR4-NOT transcription complex subunit 2)
- PTPRG (protein tyrosine phosphatase receptor type G)
- DYNC1LI1 (dynein cytoplasmic 1 light intermediate chain 1)
- ZSCAN25 (zinc finger and SCAN domain containing 25)
- FAM107B (family with sequence similarity 107 member B)
- JMY (junction mediating and regulatory protein, p53 cofactor)
- LCP2 (lymphocyte cytosolic protein 2)
- PTPN7 (protein tyrosine phosphatase non-receptor type 7)
- MOV10 (Mov10 RNA helicase)
- GOLM1 (golgi membrane protein 1)
- SH3BP2 (SH3 domain binding protein 2)
- SULF2 (sulfatase 2)
- HTATSF1 (HIV-1 Tat specific factor 1)
- SHROOM1 (shroom family member 1)
- HYPK (huntingtin interacting protein K)
- NAALADL2 (N-acetylated alpha-linked acidic dipeptidase like 2)
- MCC (MCC regulator of Wnt signaling pathway)
- PRKACB (protein kinase cAMP-activated catalytic subunit beta)
- ZNF598 (zinc finger protein 598, E3 ubiquitin ligase)
- ARHGAP30 (Rho GTPase activating protein 30)
- TRAFD1 (TRAF-type zinc finger domain containing 1)
- ARG1 (arginase 1)
- PDS5B (PDS5 cohesin associated factor B)
- EPM2AIP1 (EPM2A interacting protein 1)
- MLEC (malectin)
- PRNP (prion protein (Kanno blood group))
- HBS1L (HBS1 like translational GTPase)
- ALOX5 (arachidonate 5-lipoxygenase)
- HSPB1 (heat shock protein family B (small) member 1)
- STRIP1 (striatin interacting protein 1)
- THADA (THADA armadillo repeat containing)
- SIPA1L2 (signal induced proliferation associated 1 like 2)
- EIF3I (eukaryotic translation initiation factor 3 subunit I)
- CLDN1 (claudin 1)
- POMGNT1 (protein O-linked mannose N-acetylglucosaminyltransferase 1 (beta 1,2-))
- DGAT1 (diacylglycerol O-acyltransferase 1)
- XIAP (X-linked inhibitor of apoptosis)
- NIBAN2 (niban apoptosis regulator 2)
- YEATS2 (YEATS domain containing 2)
- PTTG2 (pituitary tumor-transforming 2)
- PTTG1 (PTTG1 regulator of sister chromatid separation, securin)
- SF3A3 (splicing factor 3a subunit 3)
- SELENOW (selenoprotein W)
- HNRNPLL (heterogeneous nuclear ribonucleoprotein L like)
- IK (IK cytokine)
- PTPRA (protein tyrosine phosphatase receptor type A)
- PGRMC2 (progesterone receptor membrane component 2)
- MXRA8 (matrix remodeling associated 8)
- SLAIN2 (SLAIN family member 2)
- NCS1 (neuronal calcium sensor 1)
- PARD6B (par-6 family cell polarity regulator beta)
- CSNK1A1L (casein kinase 1 alpha 1 like)
- CSNK1A1 (casein kinase 1 alpha 1)
- ZRANB2 (zinc finger RANBP2-type containing 2)
- AKAP9 (A-kinase anchoring protein 9)
- PA2G4 (proliferation-associated 2G4)
- EPHX1 (epoxide hydrolase 1)
- TPPP3 (tubulin polymerization promoting protein family member 3)
- CDC42EP4 (CDC42 effector protein 4)
- ARRB2 (arrestin beta 2)
- TMEM132A (transmembrane protein 132A)
- SLC4A2 (solute carrier family 4 member 2)
- CHN1 (chimerin 1)
- CD82 (CD82 molecule)
- TRAF3IP2 (TRAF3 interacting protein 2)
- DLG2 (discs large MAGUK scaffold protein 2)
- POLR1A (RNA polymerase I subunit A)
- MED28 (mediator complex subunit 28)
- TLK2 (tousled like kinase 2)
- GAB3 (GRB2 associated binding protein 3)
- CLNS1A (chloride nucleotide-sensitive channel 1A)
- RCN2 (reticulocalbin 2)
- IRS4 (insulin receptor substrate 4)
- CLEC1B (C-type lectin domain family 1 member B)
- LYST (lysosomal trafficking regulator)
- SIGLEC6 (sialic acid binding Ig like lectin 6)
